Organism: Homo sapiens
Source: Harmonizome dataset DISEASES Text-mining Gene-Disease Association Evidence Scores
Set type: disease
Association: gene-disease associations from automated text-mining of biomedical literature
Measurement: association by text-mining

Genes (392):
TP53 A4GNT MUC6 TFF2 CDH1 GAST CDX2 ERBB2 MUC2 MUC5B PLCE1 PTGS2 GKN2 AFP GKN1 TFF1 SCN10A PCNA KRT7 CTSE PDAP1 KRT20 CDX1 GALNT5 LMAN2
PTPN11 BAX ATP4A CHGA RILP ATP12A EGFR ZNF135 VSIG1 BHLHA15 CFAP251 CDH17 IL1B DLX2 PPP1R10 PRIM1 CXCL8 CDKN2A SRC CD44 A4GALT TYMP TNFSF10 MMP9 NET1
MMP7 CASP3 BFAR IL1RN TRIM31 CCKBR TCEAL7 CCND1 TYMS ZDHHC2 MIR93 FHIT GMPR2 MMP2 TGFBR2 PTPN4 CCNB1 DNTT VEGFA PKIA SBK1 NUAK2 CD34 GPR34 AQP12A
AKT1 HRAS MET PEBP1 ING4 ZKSCAN1 YAP1 TOP2A FSCN3 VEGFC PTEN KLF17 EBAG9 STAT3 S100A4 RPL12 CLDN4 FSCN2 ING5 RUNX3 TNFRSF10B BIRC5 TXNDC5 PGC ZNF23
ADAMDEC1 ZNRF3 INHBC DPYD PTPN3 MUC1 FASLG SLC52A3 PCSK9 NUCKS1 HPGD ELP1 SST MAP3K3 MUC4 MTAP MIR133B UBE2E3 CD247 FSCN1 SYP CTNNB1 CD4 ARHGEF2 ALB
SALL4 MTHFR CTNND1 NLRX1 UBE2E2 HSPB7 SMAD4 HIF1A NQO1 LGR5 RPL29 MLH1 KRT18 NDUFS8 LMTK3 ROS1 ISX ARID2 SRI PHB1 RASSF1 GSTM1 TIMP3 PROM1 TGFBR1
NSL1 TFF3 FPR3 LTO1 ZEB2 MIR21 CEACAM6 GSTT4 GSTT1 CIDEB HLA-DQA1 IL2 ABCB1 KRT8 HLA-DQA2 KRT17 DIABLO ZFP36L1 SSTR3 RIN1 REG4 CLDN7 EPHB3 ABO ERCC1
MKI67 CTSD IGF2 RTKN HMGB1 PARP1 KLF5 FGF4 STOML2 S100A2 MIR203A STMN1 CIAPIN1 MMP11 JUN HNF4A MYC ZP4 TGFB1 ATP1B1 KRAS UPK1A EFNA1 HBEGF PRKCI
AXL SERPINB3 TNFAIP8 ID4 ID1 CEMIP MAP2K4 DAPK1 CXCR6 TLR4 MYEOV KLF8 EIF5A2 PTGER4 CTDSPL ERH CD79A MAPK3 MLST8 TIE1 PTGS1 PBX2 SPARCL1 ESR1 HMGB3
ANXA1 RBM3 BPIFA1 BCL2 FOXP3 TIMP1 AMIGO2 RIOX2 EIF3A GAB1 PIP DEFB4A MMP1 CCDC62 AFDN APP FLT1 DNAH8 KLF4 KLHL21 MMP17 ADAM17 MIR31 ART3 CD68
CCAR2 AQP5 ANXA5 MARK2 GSTA3 GSTA2 GPR135 ICAM1 GSTA4 TIMP2 ODC1 GSTA1 FGF7 CYP2A6 WWOX BCL2L12 CDH2 HRH2 UVRAG FXYD3 SFRP2 DLEC1 CLDN1 GSTP1 RNPEP
UCKL1 CXCL16 CASP8 UCK1 CTTN PSCA KRT19 FOS IL10 MIR223 PRPS2 AHRR JAM3 SRRM2 HLTF CLDN3 PIR AQP3 SULT2B1 NRAS ANO1 TNF RPL22 CDK8 PDCD4
NOD1 CDC42 UBA1 PRND HLA-F HCG4P11 RBPJ XRCC1 EPOR CEACAM1 UBE2N CARD17P NFATC3 CCN1 FZD6 AIFM1 CXCL12 CTSB CD82 LGALS1 ACTB MGAT5 CD24 UCK2 BID
BSG DFFA AXIN1 CD55 MT-ATP8 CDKN1A SERPINB1 NANOG PDGFRB GATA5 PKM B4GALT5 PGRMC1 LGALS7 PRSS1 ACP3 APOLD1 FAP SHMT2 OGA XRCC3 PIM3 MIR25 GADD45G CD8B
XRCC2 GLI1 SFRP5 GADD45B SI REXO1L1P THBS1 SFRP4 SHMT1 DKK3 RPTOR SHH CASP6 WIF1 MTRR PAX7 IGF2R ERCC4 GADD45A CASP7 SFRP1 MDM2 MBP XPC CDKN2B
BMI1 TNS1 CA9 CXCR2 MMP12 LYZ MTR DNM2 CSN1S1 ERCC2 FBXL20 IFT122 SMAD2 IL17A PDGFB NF1 MMP13

Gene set: gastric adenocarcinoma
A stomach carcinoma that derives_from epithelial cells of glandular origin. (Human Disease Ontology, DOID_3717)
